Organism: Homo sapiens
Source: Harmonizome dataset DisGeNET Gene-Disease Associations
Set type: disease
Association: gene-disease associations curated from genetic association studies
Measurement: genetic association by data aggregation from genome-wide association and other genetic association studies

Genes (45):
- BCL2 (BCL2 apoptosis regulator)
- LAMTOR2 (late endosomal/lysosomal adaptor, MAPK and MTOR activator 2)
- IL3 (interleukin 3)
- TCL1A (TCL1 family AKT coactivator A)
- CCDC50 (coiled-coil domain containing 50)
- TCF4 (transcription factor 4)
- SF3B6 (splicing factor 3b subunit 6)
- RUNX2 (RUNX family transcription factor 2)
- CDKN2A (cyclin dependent kinase inhibitor 2A)
- NR3C1 (nuclear receptor subfamily 3 group C member 1)
- KMT2A (lysine methyltransferase 2A)
- CDK2AP2 (cyclin dependent kinase 2 associated protein 2)
- MYC (MYC proto-oncogene, bHLH transcription factor)
- ETV6 (ETS variant transcription factor 6)
- MLLT1 (MLLT1 super elongation complex subunit)
- LAMP5 (lysosome associated membrane protein 5)
- CLEC4C (C-type lectin domain family 4 member C)
- CDKN1B (cyclin dependent kinase inhibitor 1B)
- TCL1B (TCL1 family AKT coactivator B)
- CD207 (CD207 molecule)
- EZH2 (enhancer of zeste 2 polycomb repressive complex 2 subunit)
- IGH (immunoglobulin heavy locus)
- NCAM1 (neural cell adhesion molecule 1)
- TET2 (tet methylcytosine dioxygenase 2)
- CCL5 (C-C motif chemokine ligand 5)
- SMUG1 (single-strand-selective monofunctional uracil-DNA glycosylase 1)
- ALK (ALK receptor tyrosine kinase)
- IDH2 (isocitrate dehydrogenase (NADP(+)) 2)
- NFKB1 (nuclear factor kappa B subunit 1)
- CLTC (clathrin heavy chain)
- TP53 (tumor protein p53)
- PTPRS (protein tyrosine phosphatase receptor type S)
- IKZF1 (IKAROS family zinc finger 1)
- BRD4 (bromodomain containing 4)
- CD274 (CD274 molecule)
- PBRM1 (polybromo 1)
- CDKN2B (cyclin dependent kinase inhibitor 2B)
- CCL11 (C-C motif chemokine ligand 11)
- CD1A (CD1a molecule)
- RPP14 (ribonuclease P/MRP subunit p14)
- SRSF2 (serine and arginine rich splicing factor 2)
- S100A9 (S100 calcium binding protein A9)
- SUB1 (SUB1 regulator of transcription)
- CIB1 (calcium and integrin binding 1)
- IL3RA (interleukin 3 receptor subunit alpha)

Gene set: Blastic Plasmacytoid Dendritic Cell Neoplasm
Link: https://www.disgenet.org/browser/0/1/0/C1301363
